Severe motor and intellectual disabilities-sensorineural deafness-dystonia syndrome ORPHA:369939
Homo sapiens, Enrichr library Orphanet Augmented 2021

Set type: genes associated with a disease
Resource: http://www.orphadata.org/

Genes (101):
AAMP, ADRM1, ALDOA, AP2M1, AP2S1, APH1A, APRT, ARF1, ARF5, ATP6AP1, ATP6V0B, ATP6V1F, ATRAID, AUP1, AURKAIP1, BCAP31, BRK1, BRMS1, C19orf53, CFL1, CHMP1A, CIAO2B, CIB1, COASY, COPE,
COPZ1, COX6A1, COX8A, CUTA, DAD1, DDOST, DGCR6L, ECHS1, EDF1, EIF6, ELOB, ELOVL1, FAM32A, GET3, GFUS, GPAA1, GPX4, GSS, HSD17B10, IDH3G, ITPA, LAGE3, LAMTOR1, LAMTOR2, LMAN2,
LYPLA2, MEA1, MRPL28, MYDGF, NAA10, NDUFB11, PEF1, POLR2G, POLR2L, PPP1CA, PPP4C, PRDX5, PSENEN, PSMA7, PSMB3, PSMB6, PSMC4, PSMC5, PSMD8, PUF60, RAB1B, RAB5IF, RNF181, RPN1, SCAMP3,
SERF2, SLC10A3, SLC25A5, SLC39A1, SLC52A2, SNRPB, SNX17, SSNA1, SSR4, STRA13, SURF4, TEX264, TMED1, TMED9, TMEM141, TMEM147, TMEM187, TMEM208, TMEM219, TUFM, UBL4A, UQCRC1, VKORC1, WDR83OS, YIPF3,
ZDHHC12
